Organism: Homo sapiens
Source: Enrichr library GeDiPNet 2023
Set type: genes associated with a disease
Resource: http://gedipnet.bicnirrh.res.in/

Genes (26):
PLA2G6, DLL4, ARHGAP31, PMM2, EOGT, ARID2, RPS6KC1, SON, TPI1, TMCO1, DOCK6, ARID1A, ERCC3, NOTCH1, MPLKIP, TBCK, GTF2H5, CLCN4, PC, RBPJ, RNF113A, MCOLN1, DDHD2, AARS2, GTF2E2,
ERCC2

Gene set: Periventricular Leukomalacia
